Organism: Homo sapiens
Source: Harmonizome dataset COSMIC Cell Line Gene CNV Profiles
Set type: cell line
Association: gene-cell line associations by copy number variation of gene across cell lines
Measurement: copy number variation by microarray

Low copy number (3):
- KCNK12 (potassium two pore domain channel subfamily K member 12)
- MSH2 (mutS homolog 2)
- ALG1L2 (ALG1 chitobiosyldiphosphodolichol beta-mannosyltransferase like 2)

Set: LNCAP-CLONE-FGC
disease: carcinoma (prostate primary) (Cell Line Ontology, CLO_0007366)
